Organism: Mus musculus
Source: MSigDB 2026.2.Mm, Mammalian Phenotype Ontology

Members (30):
- Bcas1 (brain enriched myelin associated protein 1)
- Malat1 (metastasis associated lung adenocarcinoma transcript 1 (non-coding RNA))
- Il6 (interleukin 6)
- Slc33a1 (solute carrier family 33 (acetyl-CoA transporter), member 1)
- Cd4 (CD4 antigen)
- Ptgdr (prostaglandin D receptor)
- Tgfb1 (transforming growth factor, beta 1)
- Cd28 (CD28 antigen)
- Gnptab (N-acetylglucosamine-1-phosphate transferase, alpha and beta subunits)
- Ppt1 (palmitoyl-protein thioesterase 1)
- Lgals3 (lectin, galactose binding, soluble 3)
- Ifit1 (interferon-induced protein with tetratricopeptide repeats 1)
- Prf1 (perforin 1 (pore forming protein))
- Ebi3 (Epstein-Barr virus induced gene 3)
- C9orf72 (C9orf72, member of C9orf72-SMCR8 complex)
- Mgat5b (mannoside acetylglucosaminyltransferase 5, isoenzyme B)
- Galt (galactose-1-phosphate uridyl transferase)
- Fxn (frataxin)
- Acbd5 (acyl-Coenzyme A binding domain containing 5)
- Lancl1 (LanC (bacterial lantibiotic synthetase component C)-like 1)
- Polg (polymerase (DNA directed), gamma)
- Cx3cr1 (C-X3-C motif chemokine receptor 1)
- C3 (complement component 3)
- Hgsnat (heparan-alpha-glucosaminide N-acetyltransferase)
- Adar (adenosine deaminase, RNA-specific)
- Mavs (mitochondrial antiviral signaling protein)
- Flvcr2 (feline leukemia virus subgroup C cellular receptor 2)
- Fas (Fas cell surface death receptor)
- Mmp2 (matrix metallopeptidase 2)
- Fasl (Fas ligand)

Gene set: MP_BRAIN_INFLAMMATION
local accumulation of fluid, plasma proteins, and leukocytes in the brain
Exact source: MP:0001847
